Organism: Mus musculus
Source: Gene Ontology annotations
Aspect: biological process
Evidence codes: IBA biological aspect of ancestor; IDA direct assay; IEA electronic annotation; IMP mutant phenotype; ISO sequence orthology

Genes annotated directly (10):
- Dio1 (deiodinase, iodothyronine, type I): involved in, ISO
- Asl (argininosuccinate lyase): acts upstream of or within, IMP PMID:12559843
- Bloc1s6 (biogenesis of lysosomal organelles complex-1, subunit 6, pallidin): acts upstream of or within, IMP PMID:28701731 | involved in, IMP PMID:28701731
- Accs (1-aminocyclopropane-1-carboxylate synthase (inactive)): involved in, IBA
- Hgd (homogentisate 1, 2-dioxygenase): acts upstream of or within, IMP (occurs in urine) PMID:8188247
- Ggt5 (gamma-glutamyltransferase 5): involved in, IEA; ISO
- Pm20d1 (peptidase M20 domain containing 1): involved in, IDA PMID:27374330; IEA; ISO
- Tat (tyrosine aminotransferase): involved in, IEA; ISO
- Accsl (1-aminocyclopropane-1-carboxylate synthase (inactive)-like): involved in, IBA
- Slc16a2 (solute carrier family 16 (monocarboxylic acid transporters), member 2): acts upstream of, ISO

Genes annotated directly: involved in, IEA (14):
Acy1 Aspg Cad Ddc Gldc Glud1 Got1 Got1l1 Got2 Hdc Otc Sds Srr Tha1

Further genes annotated to more specific terms (231):
4930438A08Rik, Aadat, Aars1, Aars2, Aarsd1, Aasdh, Aass, Abat, Acad8, Acadsb, Acat1, Acmsd, Adi1, Adss1, Adss2, Afmid, Agmat, Agxt, Agxt2, Ahcy, Ahcyl1, Ahcyl2, Aldh18a1, Aldh1a1, Aldh4a1,
Aldh5a1, Aldh6a1, Aldh7a1, Amdhd1, Amt, Apip, Arg1, Arg2, Asns, Aspa, Asrgl1, Ass1, Auh, Azin2, Baat, Bcat1, Bcat2, Bckdha, Bckdhb, Bckdk, Bhmt, Bhmt2, Blmh, Bphl, Carnmt1,
Carns1, Cars1, Cars2, Cbs, Cdo1, Cps1, Crtap, Crym, Csad, Cth, Dalrd3, Dao, Dars1, Dars2, Dbt, Ddah1, Ddo, Dglucy, Dhtkd1, Dld, Dlst, Dpep1, Dpyd, Dpys, Ears2,
Echs1, Egln2, Enoph1, Eprs1, Ero1a, Ero1b, Etfa, Etfb, Fabp1, Fah, Fars2, Farsa, Farsb, Fh1, Folh1, Fpgs, Ftcd, Gabrb3, Gad1, Gad2, Gars1, Gatb, Gatc, Gcat, Gcdh,
Gclc, Gclm, Gcsh, Gfpt2, Ggt1, Gls, Gls2, Glul, Glyat, Gm4952, Gnmt, Gpt, Gpt2, Gstz1, Haao, Hal, Hao1, Hars1, Hars2, Hibadh, Hibch, Hmgcl, Hmgcll1, Hoga1, Hpd,
Hpdl, Hsd17b10, Iars1, Iars2, Ido1, Ido2, Il4i1, Ivd, Kars1, Kmo, Kyat3, Kynu, Lao1, Lars1, Lars2, Lrrc47, Mars1, Mars2, Mat1a, Mccc1, Mccc2, Mcrip2, Mecp2, Mmut, Mpst,
Mri1, Mtap, Mthfd1, Mthfr, Mtr, Mtrr, Mttp, Nadsyn1, Nags, Nars1, Nars2, Nat8l, Ndp, Nit2, Nmnat2, Nos1, Nos2, Nos3, Nox4, Noxred1, Oat, P4ha1, P4ha2, P4hb, Padi3,
Pah, Pars2, Pcbd1, Pcbd2, Pcx, Pfas, Phgdh, Pipox, Ppat, Ppm1k, Prdx4, Prodh, Prodh2, Psat1, Psph, Pycr1, Pycr2, Pycr3, Qars1, Qprt, Qrsl1, Rars1, Rars2, Rimkla, Rimklb,
Sardh, Sars1, Sars2, Scly, Sdsl, Sephs1, Sephs2, Shmt1, Shmt2, Sirt4, Slc25a2, Slc25a44, Slc38a8, Slc39a8, Tars1, Tars2, Tars3, Tdh, Tdo2, Th, Tph1, Tph2, Ucp2, Upb1, Uroc1,
Vars1, Vars2, Wars1, Wars2, Yars1, Yars2

GO term: amino acid metabolic process
The chemical reactions and pathways involving amino acids, carboxylic acids containing one or more amino groups.
Identifier: GO:0006520
Synonyms: cellular amino acid metabolic process; cellular amino acid metabolism
Parent terms: is a primary metabolic process
Child terms with annotated genes: arginine metabolic process (15); aspartate metabolic process (11); glutamate metabolic process (28); amino acid biosynthetic process (55); amino acid catabolic process (112); aromatic amino acid metabolic process (32); branched-chain amino acid metabolic process (27); carnosine metabolic process (2); amino acid activation (45); proteinogenic amino acid metabolic process (156); non-proteinogenic amino acid metabolic process (53)
